Organism: Canis lupus familiaris
Source: Gene Ontology annotations
Aspect: biological process
Evidence codes: IEA electronic annotation

Genes annotated directly (3):
- NOTCH1 (notch receptor 1): involved in, IEA
- TNFRSF1B (TNF receptor superfamily member 1B): involved in, IEA
- ADTRP (androgen dependent TFPI regulating protein): involved in, IEA

GO term: negative regulation of extracellular matrix constituent secretion
Any process that decreases the rate, frequency, or extent the controlled release of molecules that form the extracellular matrix, including carbohydrates and glycoproteins by a cell or a group of cells.
Identifier: GO:0003332
Parent terms: is a regulation of extracellular matrix constituent secretion; is a negative regulation of extracellular matrix organization; is a negative regulation of secretion by cell
Regulates: negatively regulates extracellular matrix constituent secretion
